Calcium-release activated calcium channel (CRACM)
Therapeutic Target Database, clinical trial target

Gene: ORAI1
Synonyms: Transmembrane protein 142A; TMEM142A; Protein orai-1; Calcium release-activated calcium channel protein 1; CRACM1
Function: CRAC channels are the main pathway for Ca(2+) influx in T-cells and promote the immune response to pathogens by activating the transcription factor NFAT. Ca(2+) release-activated Ca(2+) (CRAC) channel subunit which mediates Ca(2+) influx following depletion of intracellular Ca(2+) stores and channel activation by the Ca(2+) sensor, STIM1.

Drugs by highest clinical status
Phase 1: RP4010 (inhibitor)
